nematode pharyngeal pumping
Caenorhabditis elegans, Gene Ontology annotations

The contraction and relaxation movements of the pharyngeal muscle that mediate feeding in nematodes.

Identifier: GO:0043050
Parent terms: is a eating behavior
Aspect: biological process
Evidence codes: IEA electronic annotation; IGI genetic interaction; IMP mutant phenotype

Genes annotated directly (19):
- nas-7 (Zinc metalloproteinase nas-7): involved in, IGI with nas-6 PMID:20109220
- nas-6 (Metalloendopeptidase;Zinc metalloproteinase nas-6): involved in, IGI with nas-7 PMID:20109220; IMP PMID:20109220
- nas-5 (Zinc metalloproteinase nas-5): involved in, IGI with nas-6 PMID:20109220
- hlh-34 (Helix-loop-helix 34): involved in, IMP PMID:22768843
- tni-4 (Troponin I 4): involved in, IMP PMID:15743415
- nuo-1 (NADH dehydrogenase): involved in, IMP PMID:11410594
- pxl-1 (Paxillin homolog 1): involved in, IMP PMID:21633109
- aak-1 (5'-AMP-activated protein kinase catalytic subunit alpha-1): involved in, IMP PMID:22768843; IEA
- unc-36 (Voltage-dependent calcium channel unc-36): involved in, IMP PMID:8462849
- aak-2 (5'-AMP-activated protein kinase catalytic subunit alpha-2): involved in, IMP PMID:22768843; IEA
- myo-1 (Myosin-1): involved in, IMP PMID:12062062
- ser-5 (G-protein coupled receptors family 1 profile domain-containing protein): involved in, IGI with tph-1 PMID:22768843
- gsa-1 (Guanine nucleotide-binding protein G(s) subunit alpha): involved in, IMP PMID:22768843
- csk-1 (Serine-threonine/tyrosine-protein kinase catalytic domain-containing protein;Tyrosine-protein kinase csk-1): involved in, IMP PMID:19210548
- atp-2 (ATP synthase subunit beta, mitochondrial): involved in, IMP PMID:11410594
- fat-3 (Delta(6)-fatty-acid desaturase fat-3;Fatty acid desaturase domain-containing protein): involved in, IMP PMID:12618397
- eat-2 (Neuronal acetylcholine receptor subunit eat-2): involved in, IMP PMID:15020415; IMP PMID:8462849
- slo-1 (BK channel;Calcium-activated potassium channel slo-1): involved in, IMP PMID:16651552
- alp-1 (LIM zinc-binding domain-containing protein;PDZ and LIM domain protein Zasp): involved in, IMP PMID:8462849
